# cellular response to oxidative stress

Organism: Arabidopsis thaliana
Source: Gene Ontology annotations
Aspect: biological process
Evidence codes: IBA biological aspect of ancestor; IEA electronic annotation; IEP expression pattern; IGI genetic interaction; IMP mutant phenotype

Any process that results in a change in state or activity of a cell (in terms of movement, secretion, enzyme production, gene expression, etc.) as a result of oxidative stress, a state often resulting from exposure to high levels of reactive oxygen species, e.g. superoxide anions, hydrogen peroxide (H2O2), and hydroxyl radicals.

Genes annotated directly (15):
- AT1G07380 (Neutral/alkaline non-lysosomal ceramidase): acts upstream of or within, IMP PMID:26150824 | involved in, IEA
- AT1G66330 (senescence-associated family protein): acts upstream of or within, IMP PMID:21940719 | involved in, IBA
- AT2G05590 (TLD-domain containing nucleolar protein): acts upstream of or within, IGI with SGD:S000006117 PMID:30945737
- AT2G41090 (Calcium-binding EF-hand family protein): acts upstream of or within, IMP PMID:26315131
- AT3G07700 (Protein kinase superfamily protein): acts upstream of or within, IGI with ATH13 PMID:25809944 | involved in, IMP PMID:25809944
- AT4G00290 (Mechanosensitive ion channel protein): acts upstream of or within, IMP PMID:27505616 | involved in, IBA
- AT5G57345 (uncharacterized protein): acts upstream of or within, IMP PMID:27717369
- AT5G58980 (Neutral/alkaline non-lysosomal ceramidase): involved in, IMP PMID:26150824; IEA
- ATH13 (ABC2 homolog 13): acts upstream of or within, IGI with AT3G07700 PMID:25809944 | involved in, IMP PMID:25809944
- CSD1 (copper/zinc superoxide dismutase 1): involved in, IEP PMID:16861386
- CSD2 (copper/zinc superoxide dismutase 2): involved in, IEP PMID:16861386
- MKP2 (MAPK phosphatase 2): involved in, IMP PMID:20626661
- MSRB3 (methionine sulfoxide reductase B3): involved in, IMP PMID:17956860; IBA
- PMSR2 (peptidemethionine sulfoxide reductase 2): involved in, IMP PMID:15031406; IBA
- PMSR4 (peptide met sulfoxide reductase 4): acts upstream of or within, IEP PMID:15516509; IMP PMID:15516509 | involved in, IBA

Genes annotated directly: involved in, IEA; IBA (14):
APX1 APX2 TL29 PRXIIF TPX2 TAPX SAPX AT1G60740 AT3G52960 APX3 APX6 AT1G65990 TPX1 APX5

Genes annotated directly: involved in, IBA (28):
AT1G77370, AT2G20270, AT4G00234, AT5G20500, GPX1, GPX2, GPX3, GPX4, GPX5, GPX6, GPX7, GPX8, GRXC1, GRXC2, GrxC5, MSRA5, MSRB2, MSRB4, MSRB5, MSRB6, MSRB7, MSRB8, MSRB9, NQR, PMSR1,
PMSR3, PRXQ, SRX

Genes annotated directly: involved in, IEA (4):
- LON4 (lon protease 4)
- AT2G38010 (Neutral/alkaline non-lysosomal ceramidase)
- LON1 (lon protease 1)
- LON3 (lon protease 3)

Further genes annotated to more specific terms (40):
AT2G29070, DOX1, MSD1, AT4G38930, EX1, AT3G13610, CRY1, AT3G23020, MC8, AT3G56350, FSD2, AT5G55580, NAC017, CDC48, EMB93, NTRA, AT3G02790, FSD1, GP ALPHA 1, MTM1, FSD3, PUB4, NTRB, DHAR1, HK5,
EX2, PAP1, NTRC, UGT74E2, AT2G46320, MSL10, CSD3, NPL41, CCS, UFD1, NDPK1, AT2G47970, WRKY8, AT5G16470, AT4G13540

Identifier: GO:0034599
Parent terms: is a response to oxidative stress; is a cellular response to chemical stress
Child terms with annotated genes: cellular response to reactive oxygen species (42)
